Set: MP_INCREASED_IGG2_LEVEL
Species: Mus musculus
Database: MSigDB 2026.2.Mm, Mammalian Phenotype Ontology
Description: greater than normal immunoglobulin class G2 level
Exact source: MP:0013803

Members (96):
Efhd2, Zscan10, B3gnt5, Cd28, Nipal3, Flg, Crtc1, Il2, Ro60, Abcb1a, Il6st, Tlr8, Il2ra, Timd4, Avpr1a, Zc3h12a, Pkn1, Ccr7, Tyrobp, Il4ra, Pld4, Mir150, Pycard, Gpr15lg, Npy1r,
Cd69, Cd22, Jak1, Il17f, Sh2d1a, Adgrg3, Zap70, Nudcd3, Il10, Tcirg1, Tank, Ptpn22, Fas, Tnfrsf21, Lax1, Traf3ip2, Il4, Unc93b1, Tnfsf10, Fcgr2b, Nfkb2, Nlrp6, Lrrc8a, Lck, Map3k8,
Mbl1, Mysm1, Lyn, Pdcd1lg2, Rgs13, Nos2, Btn2a2, Inpp5d, Lgals2, Cd79a, Pstpip2, Ccr1, Cd274, Mavs, Il13, Ch25h, Ighg1, Fasl, Pdcd1, Bank1, Fyn, Mgat5b, Btla, Ptprc, Ftx,
Ikzf3, Ighm, Stat6, Il13ra2, Cd209b, Gapt, Dlk1, Hsd17b11, Tnfrsf9, Clec4a2, Igha, Nfatc1, Rel, Tnip1, Il6, Cyld, Ash1l, Hsd17b14, Ighg2c, Cabin1, Tmem234
